# Monocytes, Brain

Organism: Mus musculus
Source: singleCellBase
Tissue: Brain

Markers, PMID 31551601 (2):
Cd44 Plac8

Markers, PMID 31659342 (1):
- Ccr2 (C-C motif chemokine receptor 2)

Markers, PMID 32702313 (1):
S100a4

Markers, PMID 32999036 (4):
Cd300a F13a1 Gsr Hp

Papers: Single-cell transcriptomic profiling of the aging Mouse brain | Stem-cell-derived human microglia transplanted in mouse brain to study human disease | Microglia Require CD4 T Cells to Complete the Fetalto-Adult Transition | Single-Cell RNA Sequencing Reveals the Diversity of the Immunological Landscape following Central Nervous System Infection by a Murine Coronavirus
